Transcription factor: Noto (notochord homeobox)
Species: Mus musculus
Database: DoRothEA, low-confidence levels D and E
Confidence scale: A (highest, curated) to E (lowest, predicted from motifs or co-expression)

Confidence E, positive mode of regulation (364):
Abcb1a, Abcb1b, Abi1, Abra, Abtb3, Acad8, Adam2, Adpgk, Agap2, Ahcyl2, Aimp1, Ak6, Alkbh5, Anks4b, Ankub1, Apba2, Apbb1ip, Apex2, Aptx, Arhgap18, Arrdc3, Art4, Asic4, Atf3, Atp6ap1l,
B3galnt1, Bahcc1, BC035947, Bend6, Blcap, Brd3, Brip1, Bzw1, Capn7, Caprin2, Ccdc180, Ccnb3, Ccpg1, Cd226, Cdk19, Cenph, Cep112, Cer1, Cfap144, Cfap91, Chd2, Chmp6, Chsy1, Ckmt1, Clcn5,
Clstn3, Coil, Colgalt2, Cpne4, Cracdl, Crisp2, Cs, Csl, Csnk1a1, Csnk2a1, Cybc1, Cyfip2, Daam2, Ddx11, Ddx42, Defb14, Dennd3, Dhrs7, Dhrs9, Dnah2, Dock2, Dock4, Dusp12, Egflam, Eif2ak4,
Eif3f, Eif3h, Eif4g3, Elmo1, Elp1, Enpp1, Eps8, Erc2, Erich3, Exoc5, Fam169a, Fam217a, Fbxo30, Fbxo45, Flt1, Fmn2, Frg2f1, Frmd7, Fyn, Galnt16, Gas2l3, Gas7, Gask1a, Gatad2b, Gc,
Gdf2, Ghr, Gnas, Gng8, Golga4, Golm1, Gpr137, Gpr151, Gprc5c, Greb1, Gria2, Gucy2e, H2bc14, H4f16, Hcrt, Heg1, Higd2a, Hipk1, Hmgcs1, Hspb3, Ifih1, Il19, Impg2, Ipcef1, Iqsec1,
Kcnab1, Kcnt2, Kctd15, Kdg4, Kif20b, Klhl14, Klhl20, Klhl31, Klrb1, Klrb1a, Klrb1b, Klrb1c, Klrb1f, Knstrn, Kpna2, Krt80, Krtap15-1, Krtap3-2, Krtap3-3, Lair1, Lix1, Loxl1, Lrrc74a, Lypd5, Macrod2,
Mael, Mak, Map1lc3a, Mapk10, Med19, Mepe, Mgam, Mgst1, Mitf, Mlxip, Mms19, Mon2, Mrap2, Mrgbp, Mroh7, Mrps33, Ms4a14, Mtfr1, Mthfd2l, Mtmr7, Myb, Myocd, Myom3, Nat1, Nat2,
Nat3, Natd1, Nbl1, Nccrp1, Ndnf, Ndufaf7, Neurl3, Nfasc, Nfat5, Nhsl3, Npas4, Nrbp1, Ntm, Ntrk2, Oaz3, Ogdh, Opa3, Oprm1, Or10x1, Or10x4, Or2j3, Or2w1, Or2w1b, Or5m9, Or5m9b,
Or8d4, Or8i2, Osbpl7, Otx2, Pam, Pcdh11x, Pcdh18, Pcdhb13, Pcm1, Pcp2, Pdzd2, Pelp1, Pfkfb1, Phf12, Phip, Phtf1, Picalm, Pin4, Pitx1, Pkd1l1, Pkhd1, Pkib, Pla2g2e, Plagl1, Pou2f1,
Pou5f1, Ppef1, Ppip5k1, Ppp1r1b, Ppp4r3b, Prickle1, Prkar1a, Prodh, Prss56, Prtg, Psmg4, Ptcd3, Ptdss1, Ptpn12, Ptprr, Qtrt2, Rab27a, Rabgap1l, Rae1, Raet1d, Raet1e, Rcan1, Rdh13, Reck, Rem2,
Rgma, Rgs9, Rin2, Ripply1, Rln1, Rnf149, Rnf20, Rnf43, Robo2, Rps25, Rsf1, Rxylt1, Sall4, Sash1, Scaf4, Scn11a, Scn1a, Sco1, Serpina6, Serpinb9, Serpinb9b, Serpinb9c, Serpinb9d, Serpinb9e, Serpinb9f,
Serpinb9g, Serpinb9h, Serpini2, Sgk1, Sgk2, Sgsh, Sh3kbp1, Siah1a, Siah1b, Siah3, Sis, Slc15a5, Slc1a6, Slc22a1, Slc35a1, Slc46a3, Slc6a5, Slc7a13, Slc7a8, Slitrk5, Slu7, Smchd1, Smim20, Snai3, Sox6,
Spag6l, Spmip8, Srm, Srsf5, Ssr2, Stag3, Stard13, Stk25, Sun5, Taf9, Tagln3, Tas2r103, Tas2r109, Tas2r110, Tas2r113, Tas2r115, Tas2r116, Tas2r117, Tas2r123, Tas2r125, Tas2r129, Tas2r130, Tas2r140, Tex38, Tex56,
Thap7, Thpo, Thtpa, Thyn1, Tiprl, Tle4, Tmed5, Tmem126a, Tmem252, Tmem263, Tmem268, Tmod3, Tra2a, Trappc6b, Triqk, Txk, Uba3, Ubac2, Ube2d3, Ubr4, Urgcp, Usp11, Usp3, Usp40, Vezt,
Vsig8, Vtcn1, Wfdc2, Wipf2, Yme1l1, Zfhx3, Zfp1, Zfp64, Zfp652, Zfp672, Zfp691, Zfp853, Zmpste24, Zranb1
